Dendrobium crumenatum: curated Gene Ontology annotations
Source: UniProt-GOA
Evidence codes: ISS sequence or structural similarity

isocitrate lyase activity (molecular function, GO:0004451)
- ICL (Isocitrate lyase): enables, ISS

methionine adenosyltransferase activity (molecular function, GO:0004478)
- SAMS (S-adenosylmethionine synthase): enables, ISS

glyoxysome (cellular component, GO:0009514)
- ICL: located in, ISS
